Organism: Homo sapiens
Source: miEAA, GO Annotations indirect mature

microRNAs (35):
hsa-miR-548ac, hsa-miR-1248, hsa-miR-510-3p, hsa-miR-181d-3p, hsa-miR-548d-3p, hsa-miR-3183, hsa-miR-4723-3p, hsa-miR-211-5p, hsa-miR-5008-3p, hsa-miR-6889-3p, hsa-miR-1237-3p, hsa-miR-6868-3p, hsa-miR-660-3p, hsa-miR-21-5p, hsa-miR-4685-3p, hsa-miR-6817-3p, hsa-miR-6800-3p, hsa-miR-6737-3p, hsa-miR-5193, hsa-miR-4287, hsa-miR-548z, hsa-miR-6769b-3p, hsa-miR-548bb-3p, hsa-miR-4469, hsa-miR-7113-3p,
hsa-miR-6845-3p, hsa-miR-6832-3p, hsa-miR-3182, hsa-miR-7157-3p, hsa-miR-6873-3p, hsa-miR-203a-3p, hsa-miR-6867-3p, hsa-miR-548h-3p, hsa-miR-7110-3p, hsa-miR-204-5p

microRNA set: chemokine (C-C motif) ligand 5 binding (GO:0071791)
